positive regulation of polarized epithelial cell differentiation (GO:0030862)
Homo sapiens, miEAA, GO Annotations indirect mature

microRNAs (23):
hsa-miR-4804-3p, hsa-miR-4678, hsa-miR-4761-5p, hsa-miR-3618, hsa-miR-4735-3p, hsa-miR-18a-5p, hsa-miR-4517, hsa-miR-6778-3p, hsa-miR-1283, hsa-miR-7151-3p, hsa-miR-18b-5p, hsa-miR-6504-3p, hsa-miR-4438, hsa-miR-455-5p, hsa-miR-148b-3p, hsa-miR-619-5p, hsa-miR-331-5p, hsa-miR-4720-3p, hsa-miR-636, hsa-miR-218-5p, hsa-miR-3159, hsa-miR-150-5p, hsa-miR-6814-5p
